# WAY-273170

Organism: Homo sapiens
Source: Probes & Drugs

Targets (6):
- AMPC: biochemical pActivity 5.8
- DNMT1 (DNA methyltransferase 1): biochemical pActivity 5.04
- ESR1 (estrogen receptor 1): biochemical pActivity 5.0
- POLB (DNA polymerase beta): biochemical pActivity 5.3
- RORC (RAR related orphan receptor C): biochemical pActivity 5.2
- TSHR (thyroid stimulating hormone receptor): biochemical pActivity 5.1
